Bmpr1a
Mus musculus, miEAA, miRTarBase mature

microRNAs (7):
- mmu-miR-324-3p
- mmu-miR-27a-3p
- mmu-miR-15a-5p
- mmu-miR-26a-5p
- mmu-let-7b-5p
- mmu-miR-122-5p
- mmu-miR-503-5p
